# biglycan

Organism: Homo sapiens
Source: Harmonizome dataset GeneRIF Biological Term Annotations
Set type: biological term
Association: gene-biological term associations from literature-supported statements describing functions of genes
Measurement: association by literature curation

Genes (37):
- VCAN (versican)
- SELL (selectin L)
- MMP13 (matrix metallopeptidase 13)
- TGFBI (transforming growth factor beta induced)
- APOB (apolipoprotein B)
- COL1A1 (collagen type I alpha 1 chain)
- APOC3 (apolipoprotein C3)
- PLTP (phospholipid transfer protein)
- GADD45B (growth arrest and DNA damage inducible beta)
- ACAN (aggrecan)
- KERA (keratocan)
- CMA1 (chymase 1)
- HMGB1 (high mobility group box 1)
- DCN (decorin)
- TGFBR3 (transforming growth factor beta receptor 3)
- TICAM1 (TIR domain containing adaptor molecule 1)
- SGCG (sarcoglycan gamma)
- GZMB (granzyme B)
- COMP (cartilage oligomeric matrix protein)
- MYD88 (MYD88 innate immune signal transduction adaptor)
- AKT1 (AKT serine/threonine kinase 1)
- TGFB1 (transforming growth factor beta 1)
- BMP2 (bone morphogenetic protein 2)
- SGCA (sarcoglycan alpha)
- COL6A1 (collagen type VI alpha 1 chain)
- IL33 (interleukin 33)
- EGFR (epidermal growth factor receptor)
- ADAMTS4 (ADAM metallopeptidase with thrombospondin type 1 motif 4)
- LUM (lumican)
- BGN (biglycan)
- TLR2 (toll like receptor 2)
- B4GALT7 (beta-1,4-galactosyltransferase 7)
- TGFBR1 (transforming growth factor beta receptor 1)
- CD44 (CD44 molecule (IN blood group))
- IGFBP5 (insulin like growth factor binding protein 5)
- TLR4 (toll like receptor 4)
- BMP4 (bone morphogenetic protein 4)
